histone deacetylase activity, NAD-dependent
Arabidopsis thaliana, Gene Ontology annotations

Catalysis of the reaction: N(6)-acetyl-L-lysyl-[histone] + NAD+ + H2O = L-lysyl-[protein] + 2''-O-acetyl-ADP-D-ribose + nicotinamide. This reaction transfers an acetyl group from a histone to NAD, producing nicotinamide.

Identifier: GO:0017136
Synonyms: NAD-dependent histone deacetylase activity; NAD-dependent histone lysine deacetylase activity
Parent terms: is a histone deacetylase activity; is a NAD-dependent protein lysine deacetylase activity
Aspect: molecular function
Evidence codes: IBA biological aspect of ancestor

Genes annotated directly (1):
- SRT1 (sirtuin 1): enables, IBA
